# MP:0002066 abnormal motor capabilities/coordination/movement

Organism: Mus musculus
Source: Enrichr library MGI Mammalian Phenotype 2017
Set type: genes associated with a phenotype

Genes (128):
- Myo15a (myosin XVA)
- Cdo1 (cysteine dioxygenase 1, cytosolic)
- Hprt1 (hypoxanthine phosphoribosyltransferase 1)
- Rorb (RAR-related orphan receptor beta)
- Olfm2 (olfactomedin 2)
- Reln (reelin)
- Cplx2 (complexin 2)
- Kcnj6 (potassium inwardly-rectifying channel, subfamily J, member 6)
- Syt2 (synaptotagmin II)
- Mbd5 (methyl-CpG binding domain protein 5)
- Nr4a2 (nuclear receptor subfamily 4, group A, member 2)
- Cln8 (CLN8 transmembrane ER and ERGIC protein)
- Gria2 (glutamate receptor, ionotropic, AMPA2 (alpha 2))
- Htt (huntingtin)
- Hip1 (huntingtin interacting protein 1)
- Nkx6-1 (NK6 homeobox 1)
- Slc33a1 (solute carrier family 33 (acetyl-CoA transporter), member 1)
- Kcnj10 (potassium inwardly-rectifying channel, subfamily J, member 10)
- Brca2 (breast cancer 2, early onset)
- Mecp2 (methyl CpG binding protein 2)
- Enpp1 (ectonucleotide pyrophosphatase/phosphodiesterase 1)
- Ap3d1 (adaptor-related protein complex 3, delta 1 subunit)
- Ctsf (cathepsin F)
- Prrt2 (proline-rich transmembrane protein 2)
- Park7 (Parkinson disease (autosomal recessive, early onset) 7)
- Fgf14 (fibroblast growth factor 14)
- Serpini1 (serine (or cysteine) peptidase inhibitor, clade I, member 1)
- Pex2 (peroxisomal biogenesis factor 2)
- Kcnj11 (potassium inwardly rectifying channel, subfamily J, member 11)
- Kcnma1 (potassium large conductance calcium-activated channel, subfamily M, alpha member 1)
- Limk1 (LIM domain kinase 1)
- Hspa4 (heat shock protein family A (Hsp70) member 4)
- Kcnip3 (Kv channel interacting protein 3, calsenilin)
- Foxp2 (forkhead box P2)
- Nos2 (nitric oxide synthase 2, inducible)
- Dmd (dystrophin, muscular dystrophy)
- Igf2r (insulin-like growth factor 2 receptor)
- L1cam (L1 cell adhesion molecule)
- Otop1 (otopetrin 1)
- Cacnb4 (calcium channel, voltage-dependent, beta 4 subunit)
- Grin3b (glutamate receptor, ionotropic, NMDA3B)
- Fxr2 (FMR1 autosomal homolog 2)
- Dbnl (drebrin-like)
- Grin1 (glutamate receptor, ionotropic, NMDA1 (zeta 1))
- Tmc1 (transmembrane channel-like gene family 1)
- Gigyf2 (GRB10 interacting GYF protein 2)
- Slc17a6 (solute carrier family 17 (sodium-dependent inorganic phosphate cotransporter), member 6)
- Cdh23 (cadherin related 23 (otocadherin))
- Cacnb1 (calcium channel, voltage-dependent, beta 1 subunit)
- Pex10 (peroxisomal biogenesis factor 10)
- Snap25 (synaptosomal-associated protein 25)
- Fbn2 (fibrillin 2)
- Plod1 (procollagen-lysine, 2-oxoglutarate 5-dioxygenase 1)
- Oca2 (oculocutaneous albinism II)
- Slc12a5 (solute carrier family 12, member 5)
- Slc18a2 (solute carrier family 18 (vesicular monoamine), member 2)
- Kif14 (kinesin family member 14)
- Dst (dystonin)
- Pou4f3 (POU domain, class 4, transcription factor 3)
- Serpine2 (serine (or cysteine) peptidase inhibitor, clade E, member 2)
- Scyl1 (SCY1-like 1 (S. cerevisiae))
- Selenop (selenoprotein P)
- Ntf3 (neurotrophin 3)
- Cacna1c (calcium channel, voltage-dependent, L type, alpha 1C subunit)
- Cacna2d2 (calcium channel, voltage-dependent, alpha 2/delta subunit 2)
- Clcn3 (chloride channel, voltage-sensitive 3)
- Slc2a1 (solute carrier family 2 (facilitated glucose transporter), member 1)
- Spart (spartin)
- Gabrb3 (GABRB3, gamma-aminobutyric acid type A receptor subunit beta 3)
- Cntn1 (contactin 1)
- Sobp (sine oculis binding protein)
- Atp7a (ATPase, copper transporting, alpha polypeptide)
- Fam20c (FAM20C, golgi associated secretory pathway kinase)
- Tpp1 (tripeptidyl peptidase I)
- Cacna1e (calcium channel, voltage-dependent, R type, alpha 1E subunit)
- Cpe (carboxypeptidase E)
- Pmp22 (peripheral myelin protein 22)
- Dnase1l2 (deoxyribonuclease 1-like 2)
- Glrb (glycine receptor, beta subunit)
- Ndufs4 (NADH:ubiquinone oxidoreductase core subunit S4)
- Vangl2 (VANGL planar cell polarity 2)
- Aifm1 (apoptosis-inducing factor, mitochondrion-associated 1)
- Hipk2 (homeodomain interacting protein kinase 2)
- Nrep (neuronal regeneration related protein)
- Notch3 (notch 3)
- Myo5a (myosin VA)
- Rnd3 (Rho family GTPase 3)
- Shank3 (SH3 and multiple ankyrin repeat domains 3)
- Npc1 (NPC intracellular cholesterol transporter 1)
- Uggt1 (UDP-glucose glycoprotein glucosyltransferase 1)
- App (amyloid beta precursor protein)
- Sod2 (superoxide dismutase 2, mitochondrial)
- Grm2 (glutamate receptor, metabotropic 2)
- Tardbp (TAR DNA binding protein)
- Agrn (agrin)
- Cacna1a (calcium channel, voltage-dependent, P/Q type, alpha 1A subunit)
- Vamp2 (vesicle-associated membrane protein 2)
- Vegfa (vascular endothelial growth factor A)
- En2 (engrailed 2)
- Ltn1 (listerin E3 ubiquitin protein ligase 1)
- Egr2 (early growth response 2)
- Ankrd27 (ankyrin repeat domain 27)
- Mtm1 (X-linked myotubular myopathy gene 1)
- Hax1 (HCLS1 associated X-1)
- Gnas (GNAS complex locus)
- Acvr1 (activin A receptor, type 1)
- Tbx1 (T-box 1)
- Srgap3 (SLIT-ROBO Rho GTPase activating protein 3)
- Rad23b (RAD23 homolog B, nucleotide excision repair protein)
- Otx2 (orthodenticle homeobox 2)
- Hexb (hexosaminidase B)
- Fig4 (FIG4 phosphoinositide 5-phosphatase)
- Grid2 (glutamate receptor, ionotropic, delta 2)
- Eps8 (EGFR pathway substrate 8)
- Scn8a (sodium channel, voltage-gated, type VIII, alpha)
- Mc3r (melanocortin 3 receptor)
- Dnm1 (dynamin 1)
- Bdnf (brain derived neurotrophic factor)
- Flnb (filamin, beta)
- Pla2g6 (phospholipase A2, group VI)
- Kcnq1 (potassium voltage-gated channel, subfamily Q, member 1)
- Lama2 (laminin, alpha 2)
- Ube3a (ubiquitin protein ligase E3A)
- Med25 (mediator complex subunit 25)
- Shank2 (SH3 and multiple ankyrin repeat domains 2)
- Trim72 (tripartite motif-containing 72)
- Nhlh2 (nescient helix loop helix 2)
- Barx2 (BarH-like homeobox 2)
